Organism: Homo sapiens
Source: Human Phenotype Ontology gene annotations

Genes with this phenotype in their diseases (1):
- LMNA (lamin A/C): Atypical Werner syndrome (ORPHA:79474, very frequent)

Further genes annotated to more specific terms (11):
- ERCC6 (ERCC excision repair 6, chromatin remodeling factor)
- TONSL (tonsoku like, DNA repair protein)
- TRPS1 (transcriptional repressor GATA binding 1)
- LEMD3 (LEM domain containing 3)
- NGLY1 (N-glycanase 1)
- SRCAP (Snf2 related CREBBP activator protein)
- EIF2AK3 (eukaryotic translation initiation factor 2 alpha kinase 3)
- ERCC8 (ERCC excision repair 8, CSA ubiquitin ligase complex subunit)
- SLC34A2 (solute carrier family 34 member 2)
- EBP (EBP cholestenol delta-isomerase)
- GJA1 (gap junction protein alpha 1)

Phenotype: Sclerosis of hand bone
Osteosclerosis affecting one or more bones of the hand.
Identifier: HP:0004054
Synonyms: Generalised sclerosis of hand bones; Generalized sclerosis of hand bones; Hand bone sclerosis; Increased bone density in hand bone; Increased bone density in hand bones
Parent terms: is a Increased bone mineral density
Child terms with annotated genes: Sclerotic foci within carpal bones (1); Stippled calcification in carpal bones (2); Irregular sclerosis of hand bones (2); Sclerosis of finger phalanx (8)
